Thermobifida fusca YX: curated Gene Ontology annotations
Source: UniProt-GOA
Evidence codes: EXP inferred from experiment; IDA direct assay; IMP mutant phenotype; IPI physical interaction; ISS sequence or structural similarity

cell wall polysaccharide catabolic process (biological process, GO:0044347)
- Lam81A (Glucan endo-1,3-beta-D-glucosidase): involved in, IDA PMID:19435780; involved in, IDA PMID:17115704; involved in, IMP PMID:19435780

generation of precursor metabolites and energy (biological process, GO:0006091)
- Lam81A: involved in, IDA PMID:17115704

positive regulation of FtsZ-dependent cytokinesis (biological process, GO:2000246)
- ssgB (Sporulation-specific cell division protein SsgB): involved in, IDA PMID:21205868

cell septum (cellular component, GO:0030428)
- ssgB: located in, ISS

extracellular region (cellular component, GO:0005576)
- TfH (Cutinase): located in, ISS
- Tfu_0882 (Cutinase): located in, ISS
- Tfu_2427 (Carboxylesterase): located in, ISS
- Lam81A: located in, IDA PMID:17115704; located in, IDA PMID:19435780

periplasmic space (cellular component, GO:0042597)
- TfH: located in, ISS
- Tfu_0882: located in, ISS

O-succinylbenzoate synthase activity (molecular function, GO:0043748)
- menC (o-succinylbenzoate synthase): enables, EXP PMID:24060347; enables, EXP PMID:24872444

Z-farnesyl diphosphate synthase activity (molecular function, GO:0033850)
- Tfu_0456 ((2Z,6E)-farnesyl diphosphate synthase): enables, IDA PMID:18725204

carboxylesterase activity (molecular function, GO:0106435)
- Tfu_2427: enables, ISS

catalase activity (molecular function, GO:0004096)
- Tfu_3078 (Dye-decolorizing peroxidase Tfu_3078): NOT enables, IDA PMID:19967355

cutinase activity (molecular function, GO:0050525)
- TfH: enables, IDA PMID:20729325; enables, IDA PMID:18658138; enables, IDA PMID:25545638
- Tfu_0882: enables, IDA PMID:18658138; enables, IDA PMID:25545638

glucan endo-1,3-beta-D-glucosidase activity (molecular function, GO:0042973)
- Lam81A: enables, IDA PMID:19435780; enables, IDA PMID:17115704; enables, IMP PMID:19435780

glycine-tRNA ligase activity (molecular function, GO:0004820)
- glyQS (Glycine--tRNA ligase): enables, ISS

heme binding (molecular function, GO:0020037)
- Tfu_3078: enables, IDA PMID:19967355

identical protein binding (molecular function, GO:0042802)
- Tfu_1591 (CRISPR-associated protein, Cse2 family): enables, IPI with UniProtKB:Q47PJ2 PMID:23079036

peroxidase activity (molecular function, GO:0004601)
- Tfu_3078: enables, IDA PMID:19967355

prenyltransferase activity (molecular function, GO:0004659)
- Tfu_0853 (Trans,polycis-polyprenyl diphosphate synthase ((2Z,6E)-farnesyl diphosphate specific)): enables, IDA PMID:19447338

protein binding (molecular function, GO:0005515)
- ftsZ (Cell division protein FtsZ): enables, IPI with UniProtKB:Q47N25 PMID:21205868
- ssgB: enables, IPI with UniProtKB:Q47QW6 PMID:21205868

protein dimerization activity (molecular function, GO:0046983)
- glyQS: enables, ISS
